Organism: Xenopus laevis
Source: Xenbase phenotype annotations

Genes whose perturbation gives this phenotype (4):
- bmp2.L (bone morphogenetic protein 2 L homeolog): morpholino injection PMID:22863744
- bmp2.S (bone morphogenetic protein 2 S homeolog): morpholino injection PMID:22863744
- szl.L (sizzled L homeolog): morpholino injection PMID:22863744
- szl.S (sizzled S homeolog): morpholino injection PMID:22863744

Phenotype: absent lung primordium
Absence of lung primordium.
Identifier: XPO:0103299
Synonyms: missing lung primordium
